Organism: Bos taurus
Source: Gene Ontology annotations
Aspect: molecular function
Evidence codes: IEA electronic annotation; ISS sequence or structural similarity

Genes annotated directly (2):
- RDH12 (retinol dehydrogenase 12): enables, ISS; IEA
- RDH14 (retinol dehydrogenase 14): enables, ISS; IEA

GO term: 11-cis-retinol dehydrogenase (NADP+) activity
Catalysis of the reaction: 11-cis-retinol + NADP+ = 11-cis-retinal + NADPH + H+.
Identifier: GO:0102354
Parent terms: is a alcohol dehydrogenase (NADP+) activity
